Organism: Homo sapiens
Source: miEAA, NPInter mature

microRNAs (6):
- hsa-miR-132-3p
- hsa-miR-205-5p
- hsa-miR-216a-3p
- hsa-miR-27b-3p
- hsa-miR-346
- hsa-miR-3681-3p

microRNA set: LA16c-366D3.1
